ribosomal small subunit assembly
Pseudomonas aeruginosa PAO1, Gene Ontology annotations

The aggregation, arrangement and bonding together of constituent RNAs and proteins to form the small ribosomal subunit.

Identifier: GO:0000028
Parent terms: is a protein-RNA complex assembly; part of ribosome assembly; part of ribosomal small subunit biogenesis
Aspect: biological process
Evidence codes: IBA biological aspect of ancestor

Genes annotated directly: involved in, IBA (4):
era PA4952 PA4746 PA4753
